Gene set: 15572690-SuppTable2
Species: Homo sapiens
Database: Harmonizome dataset GeneSigDB Published Gene Signatures
Study: PMID:15572690
Link: http://genesigdb.org/genesigdb/signaturedetail.jsp?signatureId=15572690-SuppTable2
Set type: PubMedID
Association: gene-PubMedID associations by PubMedID of publication reporting gene signature
Measurement: association by data aggregation

Genes (87):
- AARS1 (alanyl-tRNA synthetase 1)
- ACADVL (acyl-CoA dehydrogenase very long chain)
- ACTG2 (actin gamma 2, smooth muscle)
- AKAP9 (A-kinase anchoring protein 9)
- AKTIP (AKT interacting protein)
- ANKIB1 (ankyrin repeat and IBR domain containing 1)
- ANP32A (acidic nuclear phosphoprotein 32 family member A)
- AQP7 (aquaporin 7)
- ATP1A1 (ATPase Na+/K+ transporting subunit alpha 1)
- ATP5F1D (ATP synthase F1 subunit delta)
- ATP5MK (ATP synthase membrane subunit k)
- BRD2 (bromodomain containing 2)
- BTK (Bruton tyrosine kinase)
- C3AR1 (complement C3a receptor 1)
- CCDC80 (coiled-coil domain containing 80)
- CCNA1 (cyclin A1)
- CD3D (CD3 delta subunit of T-cell receptor complex)
- CDK5 (cyclin dependent kinase 5)
- CLEC4A (C-type lectin domain family 4 member A)
- COTL1 (coactosin like F-actin binding protein 1)
- CPA3 (carboxypeptidase A3)
- CYP4A11 (cytochrome P450 family 4 subfamily A member 11)
- DBF4 (DBF4-CDC7 kinase regulatory subunit)
- DNAJB13 (DnaJ heat shock protein family (Hsp40) member B13)
- EMC10 (ER membrane protein complex subunit 10)
- EPHX2 (epoxide hydrolase 2)
- ESRP1 (epithelial splicing regulatory protein 1)
- ETV1 (ETS variant transcription factor 1)
- FAM3C (FAM3 metabolism regulating signaling molecule C)
- FOXP1 (forkhead box P1)
- FPR2 (formyl peptide receptor 2)
- GALR1 (galanin receptor 1)
- GDI2 (GDP dissociation inhibitor 2)
- GEM (GTP binding protein overexpressed in skeletal muscle)
- GPLD1 (glycosylphosphatidylinositol specific phospholipase D1)
- HLTF (helicase like transcription factor)
- HSD11B1 (hydroxysteroid 11-beta dehydrogenase 1)
- IL33R (interleukin 33 receptor)
- IRX3 (iroquois homeobox 3)
- KLRK1 (killer cell lectin like receptor K1)
- LCN2 (lipocalin 2)
- LILRB4 (leukocyte immunoglobulin like receptor B4)
- LTF (lactotransferrin)
- LYZ (lysozyme)
- MAP3K3 (mitogen-activated protein kinase kinase kinase 3)
- MAPK1 (mitogen-activated protein kinase 1)
- MED22 (mediator complex subunit 22)
- MEF2C (myocyte enhancer factor 2C)
- MYBL1 (MYB proto-oncogene like 1)
- NMBR (neuromedin B receptor)
- NPY6RP (neuropeptide Y receptor Y6, pseudogene)
- OAZ1 (ornithine decarboxylase antizyme 1)
- OTUD4 (OTU deubiquitinase 4)
- PERP (p53 apoptosis effector related to PMP22)
- PKP2 (plakophilin 2)
- PLP1 (proteolipid protein 1)
- PRPH2 (peripherin 2)
- PSMD5 (proteasome 26S subunit, non-ATPase 5)
- PTPN12 (protein tyrosine phosphatase non-receptor type 12)
- PTPRC (protein tyrosine phosphatase receptor type C)
- RAE1 (ribonucleic acid export 1)
- RALY (RALY heterogeneous nuclear ribonucleoprotein)
- S100A6 (S100 calcium binding protein A6)
- S100A8 (S100 calcium binding protein A8)
- S100A9 (S100 calcium binding protein A9)
- SAA3P (serum amyloid A3, pseudogene)
- SELP (selectin P)
- SETDB1 (SET domain bifurcated histone lysine methyltransferase 1)
- SLC30A4 (solute carrier family 30 member 4)
- SPA17 (sperm autoantigenic protein 17)
- SPARC (secreted protein acidic and cysteine rich)
- SURF2 (surfeit 2)
- TCF7 (transcription factor 7)
- TFAP2A (transcription factor AP-2 alpha)
- TNFSF4 (TNF superfamily member 4)
- TSPAN32 (tetraspanin 32)
- TUBB (tubulin beta class I)
- UBE2W (ubiquitin conjugating enzyme E2 W)
- URM1 (ubiquitin related modifier 1)
- UTRN (utrophin)
- WBP11 (WW domain binding protein 11)
- WNK1 (WNK lysine deficient protein kinase 1)
- XIST (X inactive specific transcript)
- XRCC5 (X-ray repair cross complementing 5)
- XRN1 (5'-3' exoribonuclease 1)
- YWHAQ (tyrosine 3-monooxygenase/tryptophan 5-monooxygenase activation protein theta)
- ZFP30 (ZFP30 zinc finger protein)
